# phospholipase activity

Organism: Homo sapiens
Source: miEAA, miRPathDB GO Molecular function mature

microRNAs (5):
- hsa-miR-1-5p
- hsa-miR-125a-5p
- hsa-miR-200c-3p
- hsa-miR-22-3p
- hsa-miR-371a-3p
